Set: negative regulation of lipid storage (GO:0010888)
Species: Drosophila melanogaster
Database: FlyEnrichr library GO Biological Process GeneRIF Predicted zscore
Set type: genes predicted for the term from their co-expression with genes already linked to it

Genes (86):
- AGO2 (Argonaute 2)
- aop (anterior open)
- Apc (APC-like)
- Arf1 (ADP ribosylation factor 1)
- babo (baboon)
- blanks (blanks)
- Bub1 (Bub1 kinase)
- C3G (C3G guanyl-nucleotide exchange factor)
- Cdc42 (Cell division cycle 42)
- CG3251 (uncharacterized protein)
- chic (chickadee)
- cindr (CIN85 and CD2AP related)
- CkIIbeta (Casein kinase II beta subunit)
- cpa (capping protein alpha)
- cpb (capping protein beta)
- Csk (C-terminal Src kinase)
- Cul4 (Cullin 4)
- Deaf1 (Deformed epidermal autoregulatory factor-1)
- Dp1 (Dodeca-satellite-binding protein 1)
- drk (downstream of receptor kinase)
- E2f1 (E2F transcription factor 1)
- emb (embargoed)
- ena (enabled)
- ens (ensconsin)
- fru (fruitless)
- fs(1)h (female sterile (1) homeotic)
- Ge-1 (Ge-1)
- Graf (GTPase regulator associated with FAK)
- HDAC4 (Histone deacetylase 4)
- hep (hemipterous)
- Hipk (Homeodomain interacting protein kinase)
- InR (Insulin-like receptor)
- Jra (Jun-related antigen)
- kibra (kibra)
- kuz (kuzbanian)
- l(2)gd1 (lethal (2) giant discs 1)
- loco (locomotion defects)
- Madm (MLF1-adaptor molecule)
- Map205 (Microtubule-associated protein 205)
- MAPk-Ak2 (MAP kinase activated protein-kinase-2)
- Mkk4 (MAP kinase kinase 4)
- mld (molting defective)
- Moe (Moesin)
- mop (myopic)
- msps (mini spindles)
- Myc (Myc)
- Nup154 (Nucleoporin 154kD)
- Pak3 (Pak3)
- Pat1 (Protein interacting with APP tail-1)
- pds5 (precocious dissociation of sisters 5)
- Pi3K92E (Phosphatidylinositol 3-kinase 92E)
- Prosap (prosap)
- Rab35 (Rab35)
- Rala (Ras-like protein A)
- raw (raw)
- RhoGAP18B (Rho GTPase activating protein at 18B)
- Rip11 (Rab11 interacting protein)
- RNaseZ (Ribonuclease Z)
- robo1 (roundabout 1)
- Rok (Rho kinase)
- S6k (Ribosomal protein S6 kinase)
- Sara (Smad anchor for receptor activation)
- scra (scraps)
- sd (scalloped)
- Sec6 (Secretory 6)
- sktl (skittles)
- SMC1 (Structural maintenance of chromosomes 1)
- Spc105R (Spc105-related)
- spi (spitz)
- sqd (squid)
- step (steppke)
- Strica (Ser/Thr-rich caspase)
- Su(z)12 (Su(z)12)
- sw (short wing)
- Swip-1 (Swiprosin-1)
- Tis11 (Tis11 zinc finger protein)
- trc (tricornered)
- Trf2 (TATA box binding protein-related factor 2)
- trr (trithorax-related)
- Unr (Upstream of N-ras)
- Vang (Van Gogh)
- vimar (visceral mesodermal armadillo-repeats)
- wge (winged eye)
- wts (warts)
- yata (yata)
- zfh1 (Zn finger homeodomain 1)
